Organism: Homo sapiens
Source: Enrichr library Jensen COMPARTMENTS
Set type: proteins located in a subcellular compartment
Resource: http://compartments.jensenlab.org/

Genes (13):
- VHL (von Hippel-Lindau tumor suppressor)
- ELOB (elongin B)
- CUL2 (cullin 2)
- VHLL (VHL like)
- AUP1 (AUP1 lipid droplet regulating VLDL assembly factor)
- AMFR (autocrine motility factor receptor)
- USP33 (ubiquitin specific peptidase 33)
- ATG3 (autophagy related 3)
- SEL1L (SEL1L adaptor subunit of SYVN1 ubiquitin ligase)
- ELOC (elongin C)
- SYVN1 (synoviolin 1)
- MARCHF6 (membrane associated ring-CH-type finger 6)
- OS9 (OS9 endoplasmic reticulum lectin)

Gene list: Cytoplasmic ubiquitin ligase complex
